cilostazol CTD 00002032
Homo sapiens, Enrichr library DSigDB

Set type: genes related to a drug: targets, kinase assay hits, perturbation signatures and literature links
Resource: http://tanlab.ucdenver.edu/DSigDB/DSigDBv1.0/

Genes (40):
AIFM1 AKT1 ALDH1A1 BAX BCL2 CASP3 CCL2 CCNA2 CDKN1A CFTR CREB1 CYP1A2 CYP2C19 CYP2C9 CYP2D6 CYP3A4 DRD1 E2F1 E2F2 HMOX1 IL1B IL6 NFE2L2 NFKBIA NOS3
NPY1R NPY2R NR5A1 NR5A2 PCNA PPARG PTEN RELA SIRT1 SLC22A2 TDP1 TNF TP53 TSHR VCAM1
